GDP-Man:Man(1)GlcNAc(2)-PP-Dol alpha-1,3-mannosyltransferase activity
Saccharomyces cerevisiae S288C, Gene Ontology annotations

Catalysis of the reaction: a beta-D-Man-(1->4)-beta-D-GlcNAc-(1->4)-alpha-D-GlcNAc-diphospho-di-trans,poly-cis-dolichol + GDP-alpha-D-mannose = an alpha-D-Man-(1->3)-beta-D-Man-(1->4)-beta-D-GlcNAc-(1->4)-alpha-D-GlcNAc-diphospho-di-trans,poly-cis-dolichol + GDP + H+.

Identifier: GO:0004378
Synonyms: GDP-D-mannose:D-Man-beta-(1->4)-D-GlcNAc-beta-(1->4)-D-GlcNAc-diphosphodolichol 3-alpha-mannosyltransferase activity
Parent terms: is a alpha-1,3-mannosyltransferase activity; is a GlcNAc(2)-PP-Dol mannosyltransferase activity
Aspect: molecular function
Evidence codes: IDA direct assay; IEA electronic annotation; RCA reviewed computational analysis

Genes annotated directly (1):
- ALG2 (GDP-Man:Man(1)GlcNAc(2)-PP-dolichol alpha-1,3-mannosyltransferase): enables, IDA PMID:16878994; IDA PMID:35136180; IEA; RCA (part of dolichol-linked oligosaccharide biosynthetic process; occurs in cytosol; has input GDP-alpha-D-mannose(2-); has input beta-D-Man-(1->4)-beta-D-GlcNAc-(1->4)-D-GlcNAc(PP-Dol); has output chemical entity)
